DRONABINOL
Homo sapiens, DGIdb

Targets (16):
- BDNF (brain derived neurotrophic factor): NCI
- TRPA1 (transient receptor potential cation channel subfamily A member 1): activator; GuideToPharmacology
- GPR18 (G protein-coupled receptor 18): agonist; GuideToPharmacology
- PLA2G2A (phospholipase A2 group IIA): NCI
- TSHB (thyroid stimulating hormone subunit beta): NCI
- GLRA1 (glycine receptor alpha 1): modulator; GuideToPharmacology
- GFAP (glial fibrillary acidic protein): NCI
- CNR2 (cannabinoid receptor 2): agonist; GuideToPharmacology, TdgClinicalTrial
- CNR1 (cannabinoid receptor 1): agonist; ChEMBL, GuideToPharmacology, NCI, TEND, TTD, TdgClinicalTrial
- ABCB1 (ATP binding cassette subfamily B member 1): NCI
- TRPM8 (transient receptor potential cation channel subfamily M member 8): blocker; GuideToPharmacology
- CYP2C9 (cytochrome P450 family 2 subfamily C member 9): FDA, PharmGKB
- FAAH (fatty acid amide hydrolase): NCI
- GPR55 (G protein-coupled receptor 55): agonist; GuideToPharmacology
- GLRA2 (glycine receptor alpha 2): modulator; GuideToPharmacology
- GLRA3 (glycine receptor alpha 3): modulator; GuideToPharmacology
